ubiquinone biosynthetic process
Xenopus tropicalis, Gene Ontology annotations

The chemical reactions and pathways resulting in the formation of ubiquinone, a lipid-soluble electron-transporting coenzyme.

Identifier: GO:0006744
Synonyms: coenzyme Q biosynthesis; coenzyme Q biosynthetic process; ubiquinone anabolism; ubiquinone biosynthesis; ubiquinone formation; ubiquinone synthesis
Parent terms: is a ubiquinone metabolic process; is a quinone biosynthetic process
Aspect: biological process
Evidence codes: IBA biological aspect of ancestor; IEA electronic annotation; ISS sequence or structural similarity

Genes annotated directly (5):
- coq9 (coenzyme Q9): acts upstream of or within, IEA; ISS | involved in, IBA
- coq3 (coenzyme Q3 methyltransferase): acts upstream of or within, IEA
- coq4 (coenzyme Q4): acts upstream of or within, IEA; ISS | involved in, IBA
- coq6 (coenzyme Q6 monooxygenase): acts upstream of or within, IEA; ISS
- ubiad1 (UbiA prenyltransferase domain containing 1): acts upstream of or within, ISS; IEA | involved in, IBA

Genes annotated directly: acts upstream of or within, IEA | involved in, IBA (5):
coq8a, coq7, coq2, pdss1, coq5

Genes annotated directly: involved in, IBA (5):
- ndufa9 (NADH:ubiquinone oxidoreductase subunit A9)
- coq8b (coenzyme Q8B)
- rtn4ip1 (reticulon 4 interacting protein 1)
- pdss2 (decaprenyl diphosphate synthase subunit 2)
- gxylt1 (glucoside xylosyltransferase 1)
